# PMC7068927-12885 2020 6709 MOESM1 ESM.docx-2-TCF12 TCF12

Organism: Homo sapiens
Source: Enrichr library Rummagene transcription factors
Set type: gene sets mined from supplementary tables of open-access papers
Resource: https://rummagene.com/

Genes (43):
- TCF3 (transcription factor 3)
- TCF7 (transcription factor 7)
- TCF7L2 (transcription factor 7 like 2)
- TCL1A (TCL1 family AKT coactivator A)
- TERT (telomerase reverse transcriptase)
- TET1 (tet methylcytosine dioxygenase 1)
- TET2 (tet methylcytosine dioxygenase 2)
- TFAP2B (transcription factor AP-2 beta)
- TFDP1 (transcription factor Dp-1)
- TFDP3 (transcription factor Dp family member 3)
- TFE3 (transcription factor binding to IGHM enhancer 3)
- TFEB (transcription factor EB)
- TFG (trafficking from ER to golgi regulator)
- TFPT (TCF3 fusion partner)
- TFRC (transferrin receptor)
- TGFBR1 (transforming growth factor beta receptor 1)
- TGFBR2 (transforming growth factor beta receptor 2)
- TGIF1 (TGFB induced factor homeobox 1)
- TGM6 (transglutaminase 6)
- TGM7 (transglutaminase 7)
- THBS1 (thrombospondin 1)
- THRAP3 (thyroid hormone receptor associated protein 3)
- TIAM1 (TIAM Rac1 associated GEF 1)
- TIMP1 (TIMP metallopeptidase inhibitor 1)
- TIMP3 (TIMP metallopeptidase inhibitor 3)
- TIMP4 (TIMP metallopeptidase inhibitor 4)
- TLR4 (toll like receptor 4)
- TLX1 (T cell leukemia homeobox 1)
- TLX3 (T cell leukemia homeobox 3)
- TMPRSS2 (transmembrane serine protease 2)
- TNFAIP3 (TNF alpha induced protein 3)
- TNFRSF10A (TNF receptor superfamily member 10a)
- TNFRSF10B (TNF receptor superfamily member 10b)
- TNFRSF10C (TNF receptor superfamily member 10c)
- TNFRSF10D (TNF receptor superfamily member 10d)
- TNFRSF14 (TNF receptor superfamily member 14)
- TNFRSF17 (TNF receptor superfamily member 17)
- TNFRSF19 (TNF receptor superfamily member 19)
- TNFRSF8 (TNF receptor superfamily member 8)
- TNK1 (tyrosine kinase non receptor 1)
- TNK2 (tyrosine kinase non receptor 2)
- TOM1 (target of myb1 membrane trafficking protein)
- TOP1 (DNA topoisomerase I)

Study: PMC7068927
